Organism: Homo sapiens
Source: Enrichr library Rummagene signatures
Set type: gene sets mined from supplementary tables of open-access papers
Resource: https://rummagene.com/

Labelled down (719):
SLC41A2, DIPK2A, CPA4, RUBCN, MGME1, SMAD3, SNTB2, FEN1, DRP2, PIEZO2, TENT5C, PM20D2, ACOX1, ECT2, GINS1, IPPK, CCDC81, HSPH1, TMEM265, PCNA, KIF18A, PSG7, STX3, GPR39, C1QTNF1,
FN1, ARHGAP24, KIF20A, WDR54, SSH1, SH3BGRL2, MARCHF3, H2BC13, NRP1, CDC25A, NDC80, PBK, SMC4, TOMM70, ST6GALNAC5, SMC2, EXO1, PSG8, PDIA6, MCM10, TCP11L1, ITPRIP, HJURP, PLEKHA8P1, CCNG1,
TVP23C-CDRT4, BTRC, WSB2, CENPU, PTTG3P, TTLL7, CDK2, NXPE3, CDC45, S100A4, DHFR2, RCOR1, USP31, BUB1B, CCDC50, CDC42EP3, ATAD2, MED21, SLC2A13, HYI, TMEM245, NEDD9, PHLDA1, KRT80, TEX261,
GSTCD, TRAM2, TACC1, GABRB1, LRRFIP1, CNIH3, CENPI, ABCC4, ILK, PUDP, ABL2, PSG1, LDB2, DPY19L1, CYCS, TENT5A, VCAN, PSMD2, BMAL1, SMIM12, TBC1D9, COPRS, RRM1, GDF11, DUSP10,
LPCAT2, TMEM167A, CSTB, ZC3HAV1L, CTSS, UBE2C, KIF20B, FANCM, STMN1, NEK2, IL24, CDC6, NUF2, ELK3, P3H2, DTL, LIN7C, HPS3, SLC25A3, PPP2R3A, TMEM156, NDRG1, CDK1, H2AC8, CPOX,
SYT11, ZNF367, KIF4B, ABHD2, SPTLC2, KNTC1, POLDIP3, MPP4, TRAPPC10, SFRP1, NES, CLSPN, BTN2A3P, ARPC1A, PSG6, ADAM19, RASSF3, CDC20, SPOPL, BAK1, WLS, CEACAM21, FPR2, AFTPH, H2BC11,
BAALC, ETV4, KCTD2, UAP1, SYNGR3, RBPJ, SHROOM3, HELLS, USP1, CAPN2, MAZ, DIO2, NOP9, MCM8, RECQL, KIF22, HIPK2, H3C15, DKK2, FANCA, ALK, KIF2C, IL7R, ILRUN, USP13,
OGFRL1, UBE2T, XIRP1, SLC35F3, DOCK9, PLP2, HS2ST1, TRIM24, SYNE2, BRCA2, EFHC1, KIF5A, AAK1, SERPINB7, TFPI2, LRRC8C, PHC2, SMIM3, TRAF1, SACS, GDNF, RAB3B, TAGLN, CCNB1, FRMD4A,
MYL6, CEACAM7, STX1B, DESI1, SUMF2, MZT1, FPR3, ATP1B3, UBASH3B, ABLIM3, NOLC1, BIRC3, HSPA8, FBXO34, PTTG1, RACGAP1, BICD2, MADD, POLQ, KCNN2, SIRPA, ALG10B, SUN2, CNST, FKBP1A,
ERCC6L, MGLL, CENPA, ALDH1B1, ALG10, E2F1, TMEM158, ZCCHC3, RAPGEF4, KCTD10, EIF4E, HMGB3, TRPC3, ITPRID2, PTTG2, RRM2, TTL, KDELR2, TROAP, MAP3K7CL, TPX2, SGTB, NEXN, CA13, MB21D2,
FYTTD1, PLOD2, CPEB2, SAMD3, CIP2A, DGKD, AKAP12, MT1X, LMNB1, TTK, ESCO2, EPN2, BPNT2, SMAP2, CHRNA1, CDK14, ACTG2, PDZD8, SOCS2, IFFO2, KCNU1, HOXB2, DLD, ZBTB2, SHB,
SHCBP1, NAV1, LRIG1, ETS1, TRAPPC2, MAP2K1, GNA12, CDC42, STARD4, EIF3K, LONRF1, VCF1, DHFR, FMN1, SH3PXD2A, CAMK1G, CTNNAL1, PPIF, CDCA2, ZBTB18, EZH2, ZC3H12C, MCM3, TMEM63A, MYPN,
ENC1, PLEKHA8, SPRY4, FOXM1, IREB2, PARP12, GJA3, H2AC7, DCBLD2, DDHD2, PDLIM5, BMAL2, DOCK5, DAP, DNAJC9, EREG, NFAT5, AMMECR1L, TOP2A, CENPK, TNFAIP1, EDEM3, TICRR, RAP1GAP2, POLDIP2,
FANCB, ACTA2, SNX22, CENPO, WDHD1, MPI, KHDRBS3, PNP, TSPAN31, STK39, CORO2B, ASAP1, AURKA, CENPE, TUBB6, TPST2, ZBED6, FANCD2, KNL1, GINS2, SELENOI, HIPK3, HMGA1, MSN, AREG,
IQCJ, NREP, TRIM55, ELL2, SLC20A1, AURKB, MCM7, TRPA1, CDK6, RC3H1, TPBG, WWP1, PSG4, SLC25A32, GMFG, MDGA2, LIG1, MICAL2, PTBP3, SLC14A1, MMS22L, G0S2, SPHK1, POPDC1, MYBL1,
VEPH1, PABIR1, UBE2E1, KLHL7, H2AZ2, HIVEP2, GJC1, TMEM41A, SOCS5, IQGAP3, STK38, PSG3, SRF, RUNX2, CDH13, HNRNPA3, LPXN, RPRD1B, ACLY, TNFSF18, FKBP1C, CREB3L2, PLK4, CEACAM1, DPF3,
MCM4, SH3BP4, KIF23, PGM2, TNC, CHIC1, FAM219B, RIMS2, MECOM, DLGAP5, POMK, PTPRJ, RANBP6, TMBIM6, TVP23B, TCTA, H2AZ1, RAI14, PARVB, UBE3C, ELOVL6, F2RL2, TNS1, STK35, TRHDE,
STARD7, FGF1, MMP16, ATP6V1C2, PDZK1P1, BDKRB1, ZDHHC16, ADGRA3, SOX5, ZNF697, YWHAH, FAM107B, SFXN1, HBEGF, BCAR3, SNIP1, SLC17A5, RPS6KB1, SLC43A3, KLF12, MAN2A1, FBXO5, LYPD1, TOM1L2, ACADVL,
TRIM52, CENPF, RNASEH2C, SHROOM2, SKA3, STAT5B, SMTN, GLIPR1, DONSON, FMNL3, CSF2, MYBL2, NLRP3, NECAP2, INHBA, SLITRK5, ST3GAL2, PPP1R12B, GDI1, MTMR11, SNAPIN, DOCK10, RANGAP1, CDC27, B3GALT5,
SLC25A51, CDS2, WEE1, SLC25A52, SPOCD1, NCAPG2, CCNA2, ORC1, GID8, GALNT10, ADO, PRDM1, BTN2A1, H2AC4, DDAH1, RNF168, CGGBP1, PHLPP2, ZFHX3, CEACAM6, IRAK2, EHD4, ITGB5, RBL1, MMP1,
OR51B4, CAP1, S100A16, LIPA, CDKL5, BLM, SRPK1, GSKIP, OSBPL11, HELZ, NUDCD3, RIT1, CDCA5, BTN2A2, TMEM106C, RFC5, HDAC9, H1-3, VNN1, MAK16, TYMS, GLE1, WDR76, KIF11, CD274,
PAK1, IRGQ, KCNK2, DPYSL3, SIPA1L3, HTR1B, INSYN2B, GJB2, NUSAP1, H3C13, HSD17B6, TNIP1, TRAFD1, TXNDC15, HBE1, DCUN1D3, DNAJB6, CKAP2L, OPHN1, MRAS, CEACAM5, LAMB3, OSTF1, IDS, SLC12A2,
TUBB, NEDD4, SNAPC3, SYTL2, ALDH1A3, MAGI2, SLC36A1, H3C14, SMURF2, RUNX1, NPTX1, ATP2B4, GPR176, PTPRE, SACK1D, NGRN, SASH1, SOX9, ATAD5, CDCP1, CD68, LIF, LMOD1, OR51B2, NUP58,
PAK2, BIRC5, VAT1L, TVP23C, TNFSF4, PITPNC1, NOG, WIPF1, ZHX3, SPAG5, PDE7B, SNX25, ITGA10, SEMA7A, CIT, KISS1, IL6, DOP1B, CYP2S1, YPEL5, RAD51, TMPO, SV2A, CEP128, CYLD,
ARHGAP10, CEND1, ZNF609, ARMC1, KIF14, DLC1, SLC25A12, SKA2, ARL6IP1, HMMR, FRMD6, TK1, MPLKIP, CBX5, INSIG1, NR2F2, IL20RB, PRLR, VOPP1, SLC38A2, NCAPG, XYLT1, ORMDL2, NFE2L3, B4GALT1,
PDZK1, GPSM2, HASPIN, DPAGT1, RAC2, CCDC88A, SYNJ2, KCTD7, CD69, SERPINB2, KHNYN, FANCI, IRS1, APH1B, IL1RAPL1, POLE2, ADAMTS6, CSRNP1, FASTKD5, RNF152, PSG9, DCTN5, PTP4A1, APAF1, CCDC136,
POU2F2, TMEM200A, ITGA1, FAM222B, CDK15, XKR8, MAML3, AP3M2, CHEK1, MCUB, CCND1, SAMHD1, GPR180, BRIP1, PLAUR, SPEN, RNF115, NDC1, EXTL3, PELO, SCRN1, ZDHHC2, COMMD7, SLAIN2, ENTPD7,
KATNAL1, OSBPL1A, PICALM, EBP, SPRYD3, BDNF, DEPDC1, GTSE1, MAD2L1, NCAPH, ERRFI1, FLT1, PRC1, COL4A6, PHIP, C2CD2, LRRC57, WNT5A, SERPINB8, HAS2, RFC3, KIF4A, CSRP1, SAMD8, TMEM33,
KNSTRN, BUB1, SCARA3, ITGB3, PRKAR2A, CBL, TBC1D4, ZWINT, RTTN, GK5, MT2A, UGP2, H2AC12, HMGA2, ATP8B1, KCTD9, SPC24, H2BC18, LIMD1

Set: PMC7048395-elife-53375-supp4.xlsx-201811 List DnZ2-Table S4- Genes Down-Regulated Upon H2A Z 2 Depletion In WI38 Cells
Study: PMC7048395
